# second spliceosomal transesterification activity (GO:0000386)

Organism: Homo sapiens
Source: miEAA, GO Annotations indirect mature

microRNAs (19):
hsa-miR-124-3p, hsa-miR-1295b-3p, hsa-miR-15a-3p, hsa-miR-216a-5p, hsa-miR-216b-5p, hsa-miR-24-3p, hsa-miR-3065-3p, hsa-miR-383-3p, hsa-miR-4284, hsa-miR-4514, hsa-miR-451b, hsa-miR-4645-5p, hsa-miR-4673, hsa-miR-4692, hsa-miR-4717-5p, hsa-miR-4755-3p, hsa-miR-5704, hsa-miR-6507-5p, hsa-miR-6787-3p
